optic nerve coloboma
Mus musculus, Mouse Genome Informatics, Mammalian Phenotype annotations of single-gene genotypes

congenital defect of the optic nerve in which some part of the structure is absent

Identifier: MP:0010717
Synonyms: coloboma of the optic nerve
Parent terms: is a abnormal optic nerve morphology; is a coloboma

Genes whose perturbation gives this phenotype (3):
- Pax2 (paired box 2): Pax2<tm1Pgr>/Pax2<+> PMID:8951055
- Rpl24 (ribosomal protein L24): Rpl24<Bst>/Rpl24<+> PMID:10681427
- Rybp (RING1 and YY1 binding protein): Rybp<tm1Nisa>/Rybp<+> PMID:17470285
